# spindle assembly

Organism: Xenopus laevis
Source: Gene Ontology annotations
Aspect: biological process
Evidence codes: IEA electronic annotation; IMP mutant phenotype; ISS sequence or structural similarity; NAS non-traceable author statement

The aggregation, arrangement and bonding together of a set of components to form the spindle, the array of microtubules and associated molecules that serves to move duplicated chromosomes apart.

Genes annotated directly (16):
- birc5l.S (baculoviral IAP repeat-containing 5 like S homeolog): acts upstream of or within, IMP PMID:16888809
- birc5l.L (baculoviral IAP repeat-containing 5 like L homeolog): acts upstream of or within, ISS
- aurkb.S (aurora kinase B S homeolog): acts upstream of or within, ISS; IEA
- haus2.L (HAUS augmin like complex subunit 2 L homeolog): acts upstream of or within, NAS PMID:36114186; IEA
- haus8.L (HAUS augmin like complex subunit 8 L homeolog): acts upstream of or within, NAS PMID:36114186; ISS
- haus5.L (HAUS augmin like complex subunit 5 L homeolog): acts upstream of or within, NAS PMID:36114186; IEA
- aurkb.L (aurora kinase B L homeolog): acts upstream of or within, IMP PMID:17199039; IEA
- cdca9.S (cell division cycle associated 9 S homeolog): acts upstream of or within, IMP PMID:15260989; IMP PMID:17199039
- cdca8.L (cell division cycle associated 8 L homeolog): acts upstream of or within, ISS
- cep63.L (centrosomal protein 63kDa L homeolog): acts upstream of or within, IMP PMID:19182792; ISS
- haus6.L (HAUS augmin like complex subunit 6 L homeolog): acts upstream of or within, NAS PMID:36114186; IEA
- incenp.S (inner centromere protein S homeolog): acts upstream of or within, ISS
- incenp.L (inner centromere protein L homeolog): acts upstream of or within, IMP PMID:15260989
- haus7.S (HAUS augmin like complex subunit 7 S homeolog): acts upstream of or within, NAS PMID:36114186
- haus4.L (HAUS augmin like complex subunit 4 L homeolog): acts upstream of or within, NAS PMID:36114186; IEA
- haus3l.L (HAUS augmin like complex subunit 3 like L homeolog): acts upstream of or within, NAS PMID:36114186; IEA; ISS

Genes annotated directly: acts upstream of or within, IEA (4):
aurka.L, aurka.S, haus6.S, map9.L

Further genes annotated to more specific terms (7):
bccip.L, lzts2.L, lzts2.S, ndc80.L, ndc80.S, spice1.L, znf207.S

Identifier: GO:0051225
Synonyms: bipolar spindle biosynthesis; bipolar spindle formation; spindle biosynthesis; spindle formation
Parent terms: is a spindle organization; is a membraneless organelle assembly; part of chromosome segregation
Child terms with annotated genes: spindle midzone assembly (4); meiotic spindle assembly (2); mitotic spindle assembly (7)
